# ELK1 (ETS transcription factor ELK1) (part 1 of 3)

Organism: Homo sapiens
Source: UniBind robust binding sites
Method: ChIP-seq peaks with a well-placed motif match, within 1000 bases of a transcription start site; from most of the collection's experiments

Genes with a site, most supported first (6664):
UBR4, EMC1-AS1, ZNF593, C1orf232, NDUFS5, CAP1, COPA, NCSTN, EGR2, BTAF1, ZNF408, ARHGAP1, SLC39A13, SLC39A13-AS1, CORO1C, PGAM5, POMP, ENSG00000289569, CLN5, ENSG00000283208, ING1, ARHGEF7, AL353704.1, ENSG00000259687, RHOT2,
TSR3, GNPTG, MAPK8IP3, SLX4, DDX19B, ENSG00000260537, CHMP1A, SPATA33, NF1, MIR4733HG, MIR4733, NKIRAS2, DNAJC7, PSMD12, SEC14L1, SNHG20, SCARNA16, MIR6516, PGS1, WDR45B, ENSG00000279613, DPP9, RAB11B, MIR4999, RAB11B-AS1,
ZNF558, MBD3L1, AC008734.2, IER2, FAM32A, AP1M1, AC020911.3, CHERP, AC008764.6, ATP13A1, MEGF8, DHX34, ENSG00000288827, ZNF787, SF3B6, FAM228B, ACYP2, CFAP36, COPS9, SNRPB2, AL034428.1, BCL2L1, STMN3, MCM3AP, YBEY,
TRMT2A, RANBP1, POLDIP3, Z93241.1, RNU12, TRNT1, TADA3, ARPC4, ARPC4-TTLL3, ARF4, ENSG00000272146, NSUN3, DHFR2, SLC75A1, ENSG00000249673, WDR1, ENSG00000289865, TTC23L, TTC23L-AS1, SREK1, AC025442.1, HOMER1, ENSG00000289267, EGR1, PAIP2,
CSNK1A1, EXOC2, ENSG00000271727, MAP3K7, LTV1, PURB, AC004854.2, STYXL1, MDH2, UBE2V2, ZNF696, ENSG00000272172, SAXO1, RRAGA, RPS6, TUT7, SECISBP2, FBXW2, B3GALT9, GOLGA1, ODF2, LRRC8A, KYAT1, TOR1A, OFD1,
TRAPPC2, RPL10, AC245140.2, LRRC47, MUL1, ADPRS, YRDC, C1orf122, CPT2, AC092807.3, NRAS, MCL1, LOC107985203, LYSMD1, ENSG00000163156, ZNF687, ZNF687-AS1, POGZ, KLHL20, ELK4, C1orf74, TOMM20, SNORA14B, WDR37, GDI2,
AL596094.1, TAF3, PTER, ENTPD1-AS1, TM9SF3, CHUK, ENSG00000227492, SHOC2, BBIP1, RPLP2, TSSC4, CARS1, AC108448.3, TRIM66, RPL27A, TMEM41B, TSG101, ENSG00000289499, CELF1, CPSF7, SDHAF2, ENSG00000256591, BANF1, EIF1AD, SF3B2,
CTTN, ENSG00000246889, BUD13, BUD13-DT, KDM5A, CCDC77, ING4, AC125494.1, MLF2, SENP1, PFKM, ATG101, PYM1, IKZF4, XPOT, LEMD3, LOC124902953, ALKBH2, IFT81, RBM19, VPS37B, DDX55, GTF2H3, EIF2B1, SFSWAP,
ZC3H13, CPB2-AS1, CHAMP1, IPO4, AL136295.17, MIDEAS, EIF2B2, WARS1, WDR25, ENSG00000279140, TEX22, FSIP1, LOC105370941, INAFM2, SPG11, AP4E1, ENSG00000273674, DPP8, HEXA, HEXA-AS1, ENSG00000260729, UBL7, UBL7-DT, FBXO22, AC106028.2,
AC106028.4, KCTD5, ENSG00000279901, GSPT1, CCP110, ERI2, LYRM1, DCUN1D3, AC133552.5, SH2B1, TUFM, MIR762HG, MIR4519, RUSF1, RUSF1-DT, E2F4, FBXL9P, TMEM208, NIP7, COG8, COG4, SF3B3, HSBP1, CDH13-AS2, ENSG00000288849,
TAF1C, KLHDC4, PHF23, TMEM11, TMEM11-DT, POLDIP2, VMA12, ENSG00000258924, PIGW, MYO19, CWC25, MIR4727, RPL19, MAP3K14, LRRC46, MRPL10, MRPS23, DDX5, CEP95, VCF1, MTNAP1, CASKIN2, TSEN54, MRPL38, ENDOV,
RNF213-AS1, AC120024.1, AC139530.1, ENSG00000262660, MRPL12, MCRIP1, ANAPC11, ALYREF, ASPSCR1, RNMT, MIMS1, SNRPD1, ZNF396, ARK2N, POLI, ENSG00000277324, POLRMT, C19orf25, DAPK3, SIRT6, ANKRD24, ZNF121, DNMT1, YIPF2, TIMM29,
DHPS, ENSG00000285589, FBXW9, RAD23A, TSSK6, NDUFA13, ENSG00000258674, DPY19L3, DPY19L3-DT, ENSG00000289378, UBA2, LOC124904695, PSMD8, ECH1, RPS19, CLPTM1, CCDC9, AC008532.1, ODAD1, PIH1D1, NR1H2, LENG8, LENG8-AS1, NAT14, U2AF2,
EPN1, AC008735.2, ZSCAN5A, ZSCAN5A-AS1, ZNF548, ENSG00000269533, ZNF274, ERVK3-1, ZBTB45, RPS7, LOC124907726, ADAM17, ENSG00000271855, LDAH, SLC30A6, SLC30A6-DT, ENSG00000289065, AFTPH, ENSG00000260101, MEIS1, NAGK, AC007881.3, DGUOK, PCGF1, KANSL3,
UNC50, COA5, SLC35F5, UGGT1, ENSG00000289982, FAM168B, STAM2, AC079790.2, TANK, ENSG00000224467, PPIG, PHOSPHO2, CFAP210, ENSG00000213160, NUP35, XRCC5, ARPC2, LOC124906119, STK16, GLB1L, STK11IP, EIF4E2, TIGD1, MIR5001, COPS8,
COPS8-DT, SNRPB, UBOX5, FASTKD5, TRMT6, MCM8, ENSG00000286235, ENSG00000235214, EIF6, SCAND1, MANBAL, TTI1, RPRD1B, STK4, STK4-DT, DNTTIP1, WFDC3, MTG2, ENSG00000289537, TRAPPC10, UFD1, CDC45, GGA1, RPS19BP1, FANCD2,
ENSG00000291078, RPL32, RBSN, ENSG00000289750, PSMD6, RPL24, ENSG00000244119, TIMMDC1, ENSG00000272662, ISY1, ISY1-RAB43, ENSG00000288996, TERC, Telomerase-vert, RFC4, OPA1, EEF1A1P23, ENSG00000231770, TMEM175, GAK, RNA5SP155, ZBED11, ENSG00000288606, ANAPC4, ANKRD17,
ANKRD17-DT, RPS3A, ARFIP1, TIGD4, CLPTM1L, ENSG00000286388, NSUN2, SRD5A1, MARCHF6, MARCHF6-DT, SUB1, ANKRD31, RAD50, APBB3, SLC35A4, TAF7, ENSG00000288095, GRPEL2, ENSG00000285736, FAF2, RIPK1, ENSG00000272277, ZNF165, AL121944.1, ZKSCAN8,
SKIC2, NELFE, SNRPC, C6orf89, TOMM6, LYRM2, RPF2, TBPL1, LOC128092253, PPIL4, WDR27, C6orf120, ENSG00000285733, ERMARD, DYNLT2, PSMG3, PSMG3-AS1, ACTB, ENSG00000235944, ENSG00000291099, ZNF12, LSM5, MTERF1, LOC112267986, GATAD1,
TMBIM7P, ZSCAN25, MCM7, AP4M1, PLOD3, ZNHIT1, SND1, ENSG00000240790, CYREN, AC083862.3, SSBP1, WEE2-AS1, CCAR2, RB1CC1, ENSG00000288818, JRK, GLI4, MINCR, PUF60, ENSG00000287222, EXOSC4, AC109322.1, ENSG00000290230, GPAA1, ZNF251,
ZNF250, ZNF252P-AS1, ZNF252P, CDC37L1, CDC37L1-DT, APTX, DNAJA1, STOML2, IPPK, ARPC5L, ENSG00000289285, SURF6, SURF4, STKLD1, GEMIN8, AP1S2, PPEF1, SNX12, FAM3A, AURKAIP1, MIB2, AL691432.2, MORN1, RER1, CLCN6,
MTHFR, NECAP2, DDOST, LINC00339, LINC01635, ENSG00000289694, RPL11, LYPLA2, SYF2, AL031432.4, MED18, TAF12, ENSG00000229388, GMEB1, Y_RNA, SRSF4, EIF3I, TMEM234, AGO3, SNIP1, ZMPSTE24, ENSG00000259943, SMAP2, EBNA1BP2, CFAP57,
MIR6733, NASP, ENSG00000289407, STIL, MAGOH, MAGOH-DT, PARS2, DR1, ENSG00000223745, AGL, SLC35A3, AC118553.1, ENSG00000283761, TRMT13, SASS6, EXTL2, SLC30A7, TAF13, SARS1, LAMTOR5, LAMTOR5-AS1, HIPK1, HIPK1-AS1, APH1A, VPS72,
PYGO2, ENSG00000271380, GON4L, MRPL24, ENSG00000289141, BLZF1, NME7, TPR, ODR4, KIF14, SNRPE, MDM4, MIA3, WDR26, JMJD4, SNAP47, TTC13, ARV1, RBM34, ENSG00000289114, TFB2M, CNST, SH3BP5L, MIR3124, FBH1,
ANKRD16, CDC123, NUDT5, ARL5B, MASTL, YME1L1, ITGB1, ITGB1-DT, BMS1, CSGALNACT2, CSGALNACT2-DT, ZNF485, CAP1P2, ZNF22-AS1, ZNF22, AL133551.1, DDX50, EIF4EBP2, ECD, FAM149B1, SEC24C, LOC124902453, ZSWIM8, MINPP1, MIR4678,
ENSG00000286445, NOC3L, TRIM8, PDCD11, ATP5MK, ZDHHC6, VTI1A, C10orf88, RNH1, ARFIP2, TIMM10B, ENSG00000283977, HPS5, GTF2H1, SPTY2D1, PRMT3, TRIM44, TTC17, AC087276.2, KBTBD4, NDUFS3, MED19, TMX2, TMX2-CTNND1, TMEM258,
FEN1, MIR611, BSCL2, WDR74, FKBP2, LOC114841035, PRDX5, TRMT112, BATF2, CDCA5, ZFPL1, VPS51, ZNHIT2, AP003068.3, ENSG00000278952, SYVN1, FIBP, PPP1CA, RPS6KB2, C11orf24, LOC105369363, FAM168A, C2CD3, PPME1, ANKRD42,
ANKRD42-DT, CREBZF, MED17, FAM76B, CEP57, MTMR2, DCUN1D5, NPAT, ATM, ZPR1, PAFAH1B2, ENSG00000254678, PCSK7, RNF214, CEP164, AP000892.1, UBE4A, VPS11, LOC124902769, ZNF202, ENSG00000290080, MSANTD2, MSANTD2-AS1, SNX19, NCAPD2,
MRPL51, ZNF384, ENSG00000289303, COPS7A, AC125494.3, ENSG00000288814, EMG1, PHB2, ENSG00000290146, DDX47, CCDC91, AC022364.1, CCNT1, TMBIM6, LIMA1, NR4A1, CSAD, ZNF740, SMUG1, ZC3H10, SMARCC2, AC073896.4, NABP2, TMBIM4, ENSG00000228144,
CCT2, MIR3913-1, MIR3913-2, METAP2, ALDH1L2, WASHC4, RIC8B, ENSG00000257545, ARPC3, ATXN2, ATXN2-AS, SUDS3, LOC124903031, PRKAB1, PRKAB1-AS1, GCN1, ENSG00000286586, DIABLO, OGFOD2, ABCB9, ENSG00000256028, KMT5A, SLC15A4, GOLGA3, ZNF26,
ZNF84, ZNF84-DT, NUP58, AL590787.1, USPL1, HMGB1, TPT1, ENSG00000170919, COG3, DIS3, PIBF1, UGGT2, TM9SF2, ENSG00000203441, LIG4, ABHD13, PCID2, CUL4A, METTL3, ACIN1, C14orf119, TM9SF1, ENSG00000288820, TRAPPC6B, PNN,
PNN-AS1, KLHDC2, MAPK1IP1L, ARID4A, PSMA3-AS1, ATP6V1D, EIF2S1, SLC39A9, ERH, SRSF5, ZNF410, FCF1, AREL1, ALKBH1, SLIRP, GTF2A1, GTF2A1-AS1, GOLGA5, LYSET, MOAP1, ENSG00000259066, EMC7, PGBD4, NOP10, NUTM1,
AQR, TMEM87A, GANC, CCNDBP1, AC068724.1, LOC124903478, MAPDA, LCMT2, RSL24D1, PIGB, PIGBOS1, POLR2M, MINDY2, MINDY2-DT, ICE2, RORA-AS1, SNX1, CSNK1G1, RAB11A, AAGAB, IQCH, BBS4, HIGD2B, ADPGK, ADPGK-AS1,
EDC3, ULK3, CIB2, BTBD1, MIR4515, SEC11A, SNRPA1, SNRPA1-DT, TM2D3, ENSG00000289028, CAPN15, ENSG00000277142, JMJD8, WDR24, Z92544.2, UQCC4, MRPS34, EME2, TBL3, ENSG00000277602, ZNF598, TRAF7, SNORD60, SNHG19, ENSG00000281010,
ENSG00000215154, LOC652276, TIGD7, ZNF75A, ZNF174, ZSCAN32, ENSG00000288935, BFAR, KNOP1, IQCK, REXO5, METTL9, COG7, LOC124903667, PALB2, DCTN5, TNRC6A, KATNIP, GTF3C1, XPO6, AC133550.3, ALDOA, AC093512.1, CD2BP2, ENSG00000260219,
PRR14, ZNF668, ZNF646, ARMC5, AC026471.1, LONP2, CIAPIN1, COQ9, POLR2C, CFAP263, SETD6, ENSG00000289004, CENPT, UTP4, CHTF8, DERPC, DDX19A, DDX19A-DT, ZNF23, ENSG00000247324, ZFHX3-AS1, LINC01572, CFDP1, AC009163.7, GABARAPL2,
MON1B, ZDHHC7, DRC4, CRK, MED11, AC091153.4, ZNF594, ZNF594-DT, C1QBP, TXNDC17, KIAA0753, LOC122526780, ELP5, CTDNEP1, CNTROB, TRAPPC1, ELAC2, COX10, COX10-DT, B9D1, MAPK7, SUPT6H, SDF2, NEK8, ODAD4,
VPS25, RPL27, MRPL27, EME1, LRRC59, SUPT4H1, MTMR4, ENSG00000289147, CLTC, AC091271.1, SMARCD2, PRKAR1A, RPL38, ATP5PD, KCTD2, NT5C, ENSG00000279035, RECQL5, SAP30BP, SLC38A10, ACTG1, CCDC137, OXLD1, P4HB, MYL12B,
MYL12-AS1, LINC00667, ENSG00000264575, AP001496.2, CHMP1B, ESCO1, ZNF397, ZNF24, INO80C, ENSG00000267140, ENSG00000289891, RMP24, ENSG00000278986, C18orf32, AC100778.3, MIR1539, MBD1, ELAC1, ENSG00000267699, KDSR, KDSR-DT, VPS4B, TPGS1, ENSG00000266933, SBNO2,
ADAT3, SCAMP4, ENSG00000288906, MRPL54, UBXN6, AC011498.1, CATSPERD, LONP1, ZNF557, MBD3L3, ARHGEF18, ENSG00000267852, XAB2, PET100, ENSG00000268400, ZNF414, ZNF561, ZNF561-AS1, FBXL12, PPAN, PPAN-P2RY11, PRKCSH, ODAD3, ZNF653, ENSG00000267477,
STX10, YJU2B, ADGRE3, ZNF333, C19orf44, CALR3, SLC35E1, LOC105372295, TMEM38A, SMIM7, ENSG00000268790, USE1, DDA1, MVB12A, AC010319.3, PIK3R2, ENSG00000268173, KXD1, UBA52, GATAD2A, LINC00662, LINC02987, POP4, TMEM147, TMEM147-AS1,
ZNF585A, PAF1, MED29, MIR4530, PLEKHG2, ZNF780A, AC005614.1, ENSG00000269749, DMAC2, ZNF226, AC138470.2, TOMM40, ENSG00000267282, CLASRP, GRWD1, BCL2L12, IRF3, PNKP, AKT1S1, TBC1D17, CTU1, ZNF766, ZNF701, ZNF160, AC010327.5,
AC010327.7, ZNF581, ZNF460, ZNF460-AS1, ZNF134, LOC124904784, ZNF497, ENSG00000252211, ENSG00000268230, ENSG00000269054, ZNF837, PDIA6, FLJ33534, CIMIP5, CENPO, PTRHD1, ASXL2, OST4, BIRC6, MTIF2, ACTR2, ENSG00000273763, SPRED2, AAK1, C2orf42,
SNRPG, TPRKB, ENSG00000257800, IMMT, AC009309.1, TMEM127, CIAO1, TSGA10, CHCHD5, DBI, C2orf76, TMEM185B, SFT2D3, VMA22, IMP4, HAT1, STAT1, SF3B1, BZW1, BZW1-AS1, NIF3L1, PPIL3, ABI2, NDUFS1, EEF1B2,
ATG16L1, UBE2F, UBE2F-SCLY, MTERF4, ENSG00000289253, ATG4B, THAP4, DTYMK, ING5, NRSN2, NRSN2-AS1, RBCK1, CSNK2A1, PSMF1, AL110114.1, FKBP1A, ENSG00000274322, MIR6869, STK35, PCED1A, VPS16, TMEM230, ZNF133, XRN2, AL117332.1,
APMAP, AL035661.2, HM13, PDRG1, CHMP4B, ZNF341-AS1, DYNLRB1, AL035420.1, NORAD, AAR2, SNHG11, TTPAL, SYS1, SYS1-DBNDD2, ZNF335, SLC35H1, LOC124904917, DDX27, SLC9A8, ADNP, ADNP-AS1, DPM1, MOCS3, RTF2, ARFRP1,
ZGPAT, ENSG00000273154, PRPF6, LTN1, RWDD2B, USP16, AF129075.2, CFAP298, CFAP298-TCP10L, SYNJ1, PAXBP1-AS1, LINC01426, MORC3, AP000692.2, SLX9, LINC01547, POFUT2, ENSG00000223768, MED15, SNAP29, PI4KA, THAP7, THAP7-AS1, SDF2L1, Z99774.1,
MIATNB, ENSG00000275942, ENSG00000276991, THOC5, SMTN, TXN2, ANKRD54, EIF3L, RPL3, SNORD43, ATF4, ADSL, ENSG00000284431, TUBGCP6, ENSG00000288871, SYCE3, RAD18, THUMPD3, AC026191.1, SETD5, THUMPD3-AS1, JAGN1, EMC3, ENSG00000291224, SEC13,
EAF1, METTL6, DPH3, OXNAD1, AZI2, ZCWPW2, ENSG00000283563, CNOT10, WDR48, SCN11A, KIF9, KLHL18, PTPN23, PTPN23-DT, USP19, CCDC71, RPL29, GLYCTK, ENSG00000174840, AC092418.2, CGGBP1, C3orf38, TFG, RAB7A, MRPL3,
LOC105374114, DBR1, MRPS22, COPB2, COPB2-DT, U2SURP, U2SURP-AS1, COMMD2, SERP1, EIF2A, LEKR1, CCNL1, RNA5SP146, AC092944.1, EIF5A2, AC061708.1, TTC14, TTC14-DT, EIF4A2, AC112907.3, NCBP2, NCBP2AS2, RUBCN, PIGG, ZNF721,
TMEM128, ENSG00000289032, BLOC1S4, BOD1L1, MIR5091, NCAPG, DCAF16, SMIM14, SMIM14-DT, EXOC1, UTP3, G3BP2, BMP2K, BMP2K-DT, HNRNPD, ENSG00000272677, HELQ, MRPS18C, PDLIM5, UBE2D3, ENSG00000246560, ETFDH, C4orf46, PPID, TMA16,
CDKN2AIP, CYP4V2, FLJ38576, EXOC3, ENSG00000221990, BRD9, TRIP13, RAD1, BRIX1, RPL37, RIMOC1, ZSWIM6, ENSG00000288936, SLC30A5, NSA2, GFM2, TENT2, ZFYVE16, ENSG00000289317, ZCCHC9, CKMT2-AS1, CCNH, ENSG00000285190, ELL2, AC104123.1,
GIN1, PPIP5K2, FBXL17, ENSG00000286503, WDR36, AC008572.1, SRFBP1, PHAX, CDKL3, SAR1B, SEC24A, ETF1, ENSG00000289155, HARS2, HARS1, HMGXB3, TIGD6, RBM22, THG1L, UBLCP1, ENSG00000288764, SLU7, PANK3, RPL26L1, RPL26L1-AS1,
CPEB4, SFXN1, RAB24, PRELID1, CANX, MGAT1, ENSG00000280161, ZFP62, TRIM41, RACK1, SNORD95, PAK1IP1, C6orf52, FAM8A1, ENSG00000286885, LINC00240, ENSG00000287966, ZNF184, AL021918.5, AL358933.1, ZSCAN16-AS1, ZSCAN9, PPP1R11, DDX39B, DDX39B-AS1,
SNORD84, APOM, BAG6, CSNK2B, GPANK1, ENSG00000263020, VPS52, RPS18, PFDN6, WDR46, MIR6834, RGL2, ENSG00000289100, DAXX, KIFC1, MTCH1, KLHDC3, MEA1, SRF, MAD2L1BP, COX7A2, CYB5R4, SNX14, CD164, AL359711.2,
SLC60A2, SLC60A2-DT, NCOA7, HEBP2, ENSG00000215878, KATNA1, ZBTB2, MTRF1L, RSPH3, TAGAP-AS1, FAM120B, PSMB1, DNAAF5, PRKAR1B, INTS1, NUDT1, MRM2, ENSG00000286192, ZDHHC4, ARL4A, AVL9, KBTBD2, SEPTIN7, SEPTIN7-DT, CDK13,
ENSG00000259826, MPLKIP, SUGCT, YKT6, NUDCD3, FASTKD4, LOC100996437, RCC1L, PMS2P3, DMTF1, DMTF1-AS1, PDAP1, BUD31, ZNF394, ZKSCAN5, TRIM4, ZKSCAN1, MUC12-AS1, FIS1, IFT22, ALKBH4, LRWD1, MIR5090, ORC5, DOCK4,
ZNF277, WASL, WASL-DT, TNPO3, TPI1P2, STMP1, MTPN, LUC7L2, MRPS33, ZNF398, ACTR3C, LRRC61, ENSG00000188707, TMUB1, NOM1, ERI1, PCM1, POLR3D, MIR320A, LOC105379321, INTS9, HMBOX1, UBXN8, MAK16, MCM4,
PRKDC, UBXN2B, YTHDF3, ENSG00000270673, VIRMA, VIRMA-DT, VPS13B, VPS13B-DT, POLR2K, SLC25A32, DCAF13, EIF3H, UTP23, NDUFB9, TATDN1, PHF20L1, TSNARE1, AC134682.1, SACK1H, MIR4664, IQANK1, MAF1, PPP1R16A, ZNF34, COMMD5,
RFX3, ENSG00000288963, CAAP1, CHMP5, BAG1, NFX1, PIGO, PIGO-AS1, ARHGEF39, CLTA, EXOSC3, DCAF10, C9orf40, ENSG00000203321, NAA35, SPTLC1, ZNF79, MIR3960, MIR2861, CDK9, NTMT1, ASB6, TOR1B, FUBP3, NUP214,
SNAPC4, PMPCA, ENTR1, SEC16A, C9orf163, SLC25A6, SYAP1, SAT1, SAT1-DT, LOC127933115, POLA1, ZNF81, OTUD5, RNU6-722P, ENSG00000288908, STEEP1, NOC2L, UBE2J2, ACAP3, PUSL1, CCNL2, MRPL20-AS1, MRPL20, SSU72, SSU72-AS1,
CDK11B, FO704657.1, CDK11A, ENSG00000227775, TPRG1L, AL513320.1, WRAP73, PIK3CD-AS2, LZIC, NMNAT1, AL357140.2, DFFA, PLOD1, CPLANE2, SZRD1, SDHB, ENSG00000158747, MICOS10, MICOS10-DT, ENSG00000270136, USP48, GALE, STPG1, GPN2, TMEM222,
EYA3, TRNAU1AP, YTHDF2, ENSG00000289291, PTP4A2, LOC128031832, TXLNA, S100PBP, YARS1, MEAF6, GNL2, AL513220.1, MTF1, SF3A3, UTP11, AKIRIN1, LOC130932201, ZNF684, PPIH, YBX1, ENSG00000285728, MED8, SZT2, IPO13, ENSG00000288573,
DPH2, TOE1, MUTYH, NSUN4, KTI12, AL445685.1, ENSG00000285839, CZIB, CZIB-DT, USP24, JUN, LOC101926907, ENSG00000290013, TM2D1, USP1, DNAI4, MIER1, ENSG00000289394, ZRANB2, ZRANB2-DT, USP33, PRKACB, ENSG00000271576, RPF1, BCL10,
ENSG00000223653, DNTTIP2, ALG14, FRRS1, AL356488.2, SCARNA2, PSRC1, GNAI3, ENSG00000290117, ST7L, CAPZA1, RSBN1, AL137856.1, SIKE1, ATP1A1-AS1, SEC22B, C1orf54, MRPS21, PRPF3, SETDB1, CDC42SE1, MLLT11, THEM4, INTS3, CRTC2,
RPS27, UBE2Q1, SHC1, CKS1B, FDPS, KHDC4, SSR2, LOC105371729, SLC25A44, SMG5, NDUFS2, SDHC, AL592295.4, AL592295.5, TMCO1, ENSG00000224358, POGK, TIPRL, FIRRM, METTL18, SCYL3, PIGC, ZBTB37, GAS5, CACYBP,
LOC105371622, TOR1AIP1, AL353708.3, SMG7, SMG7-AS1, DDX59, DDX59-AS1, TIMM17A, PPP1R15B, ENSG00000288934, CD46, UTP25, LINC00467, ENSG00000287033, RRP15, FBXO28, PYCR2, ENSG00000255835, GNPAT, FSAF1, TSNAX, TSNAX-DT, TSNAX-DISC1, ENSG00000287856, LINC01132,
TBCE, LOC124904559, B3GALNT2, MTR, COX20, BX323046.2, HNRNPU, BX323046.1, AHCTF1, ZNF670-ZNF695, ZNF670, LINC02897, LARP4B, GTPBP4, AL359878.1, IDI1, TASOR2, UPF2, PRPF18, MEIG1, MINDY3, NSUN6, PDSS1, SELENOOLP, ENSG00000279212,
ACBD5, WAC, ENSG00000254635, HNRNPF, ZNF487, ZNF239, TFAM, SLC25A16, DDX21, SAR1A, POLR3A, GHITM, KIF20B, AL157400.3, TNKS2, TNKS2-DT, LCOR, ZFYVE27, COX15, CUTC, ENSG00000285932, HIF1AN, MRPL43, TWNK, NPM3,
NFKB2, EDRF1, EDRF1-DT, AL158835.2, GLRX3, TUBGCP2, ZNF511, ZNF511-PRAP1, MTG1, BET1L, RIC8A, SIRT3, PSMD13, PHRF1, TAF10, TMEM9B, ENSG00000254860, CTR9, SAAL1, ENSG00000255254, PEX16, CSTPP1, NUP160, SSRP1, TIMM10,
PRPF19, ENSG00000257052, VPS37C, TMEM138, CYB561A3, FTH1, ENSG00000279491, B3GAT3, TMEM223, MIR6514, RNU2-2, MARK2, COX8A, ENSG00000256100, TRPT1, NUDT22, SF1, ENSG00000269038, MALAT1, AP000769.2, ZNRD2, ENSG00000260233, KAT5, CFL1, DPP3,
ENSG00000255517, ANKRD13D, POLD4, AP003419.2, CDK2AP2, ENSG00000289343, IGHMBP2, MRPL21, LTO1, FADD, NUMA1, LRRC51, LRTOMT, ANAPC15, ARAP1, RPS3, SNORD15A, SERPINH1, UVRAG, ENSG00000255507, INTS4, PRCP, DDIAS, HIKESHI, BIRC2,
ENSG00000288833, CWF19L2, C11orf65, MPZL3, HMBS, ARHGEF12, FOXRED1, SRPRA, ADIPOR2, DCP1B, AC005342.1, USP5, C12orf57, U47924.2, PYROXD1, STK38L, CAPRIN2, LINC00941, AC010198.1, PPHLN1, ZCRB1, PRKAG1, MCRS1, RACGAP1, COX14,
AC074032.1, TFCP2, DAZAP2, AAAS, DNAJC14, TMEM198B, RPS26, AC034102.3, MYL6B, STAT6, ARHGAP9, MARS1, GIHCG, TBK1, AC135279.4, LLPH, LLPH-DT, FRS2, KRR1, ENSG00000257512, UBE2N, CRADD, ACTR6, HSP90B1, TTC41P,
MIR3652, APPL2, AC078874.1, USP30, KCTD10, UBE3B, GLTP, AC007834.1, C12orf76, BRAP, ACAD10, RPL6, PTPN11, FBXW8, DYNLL1, SRSF9, MLEC, RHOF, PSMD9, ENSG00000256950, AC069503.4, EP400, PXMP2, POLE, ENSG00000256632,
CHFR, ENSG00000236617, ZNF140, MICU2, MIPEP, PCOTH, CPAP, RPL21, ENSG00000234772, ENSG00000275294, RB1, RB1-DT, VPS36, MIR17HG, ENSG00000280734, ERCC5, TOX4, RAB2B, MRPL52, TINF2, ENSG00000289979, RABGGTA, AL096870.6, AL096870.8, EAPP,
FBXO33, LOC105370460, DNAAF2, RN7SL2, AL627171.1, ENSG00000282885, AP5M1, EXOC5, PIGH, ZFP36L1, ENSG00000289626, ENSG00000252839, ENSG00000258376, PTGR2, ENSG00000258653, PSMC1, UBR7, GON7, HSP90AA1, CLBA1, TEDC1, NIPA2, MKRN3, EMC4, RAD51,
RAD51-AS1, INO80, NDUFAF1, TUBGCP4, ZSCAN29, MFAP1, BLOC1S6, ENSG00000260170, TPM1, ENSG00000259498, RPS27L, USP3, PPIB, PDCD7, SNAPC5, MIR4512, KIF23, KIF23-AS1, STOML1, ARID3B, CLK3, AC100835.1, MAN2C1, ENSG00000260274, AC105137.2,
SNUPN, ST20-MTHFS, ENSG00000288604, RPS17, ENSG00000278013, ENSG00000284803, AP3B2, C15orf40, ENSG00000288850, UBE2Q2P1, LINC00933, ENSG00000176700, ENSG00000291159, WDR73, FANCI, AP3S2, NGRN, ENSG00000275674, BLM, CRTC3-AS1, UNC45A, VPS33B, VPS33B-DT, AC068831.6, ENSG00000284946,
TTC23, LRRC28, MEF2A, SELENOS, FAM234A, RAB40C, STUB1, STUB1-DT, ANTKMT, NTHL1, TSC2, ECI1, LOC101929566, ZNF200, ZNF263, NAA60, ENSG00000263212, VASN, DNAAF8, ANKS3, ENSG00000140650, TMEM186, RSL1D1, ENSG00000263307, PARN,
TMC7, COQ7, COQ7-DT, EEF2K, UBFD1, EARS2, LINC02175, ZKSCAN2, ZKSCAN2-DT, NSMCE1, NSMCE1-DT, MAZ, AC009133.4, HIRIP3, INO80E, PPP4C, ZNF629, FBXL19, FBXL19-AS1, PHKB, ITFG1, N4BP1, ENSG00000289119, OGFOD1, NUDT21,
CFAP20, ENSG00000260927, GINS3, AC009118.2, ENSG00000260851, ATP6V0D1, ATP6V0D1-DT, NUTF2, EDC4, SNTB2, PDF, TERF2, NQO1, NQO1-DT, DHX38, TXNL4B, PSMD7, PSMD7-DT, RFWD3, TMPOP2, ATMIN, ENSG00000260213, COX4I1, EMC8, FBXO31,
MAP1LC3B, ZC3H18, ENSG00000289151, ACSF3, ZNF778, ZNF778-DT, VPS53, INPP5K, PITPNA-AS1, OVCA2, AC090617.10, TSR1, ENSG00000289388, RNF167, SLC25A11, MED31, C17orf100, EIF4A1, ENSG00000264772, MPDU1, MPDU1-AS1, WRAP53, TP53, PER1, RPL26,
ENSG00000263809, ENSG00000288750, PIGL, PEMT, AC020558.1, SMCR8, TOP3A, SACK1G, FLOT2, AC024267.6, PEX12, AATF, SYNRG, AC243585.2, SOCS7, PSMB3, ERBB2, PGAP3, WIPF2, KRT10-AS1, EIF1, MLX, PSMC3IP, AC067852.5, PSME3,
DHX8, TMEM101, HROB, GPATCH8, GOSR2, ENSG00000261886, ENSG00000262633, SNF8, ENSG00000289021, FAM117A, KAT7, NME1-NME2, NME1, RAD51C, TEX14, IGBP1C, VMP1, PTRH2, AC025048.1, USP32, CYB561, CCDC47, DDX42, PSMC5, FTSJ3,
POLG2, NOL11, COG1, MIF4GD, MIF4GD-DT, JMJD6, METTL23, USP36, CBX8, TEPSIN, NDUFAF8, ENSG00000289182, ARHGDIA, DUS1L, CYBC1, AC132938.6, MYL12A, AP005329.3, ANKRD12, NDUFV2-AS1, PTPN2, RIOK3, RMC1, TRAPPC8, AC009831.1,
ELP2, SLC39A6, ENSG00000288917, PIK3C3, NARS1, CNDP2, RNF126, AC004156.1, NDUFS7, RPS15, AC012615.1, ABHD17A, TIMM13, LMNB2, FZR1, TRIP10, GPR108, PNPLA6, ELAVL1, ENSG00000267986, ZNF266, ENSG00000287275, ZNF562, ENSG00000196605, UBL5,
EIF3G, ZNF791, ZNF490, JUNB, C19orf53, AC008686.1, PODNL1, DCAF15, ASF1B, ADGRL1-AS1, BABAM1, ENSG00000269307, COPE, DDX49, SUGP1, MAU2, ZNF181, AC020910.5, LSR, U2AF1L4, ENSG00000188223, PSENEN, ENSG00000267120, LIN37, SDHAF1,
ZNF529, ZNF529-AS1, ZNF461, ZNF585B, SIPA1L3, WDR87, TSLIG3C, ZFP36, RPS16, SHKBP1, HNRNPUL1, ZNF283, ZNF45, ZNF221, ZNF155, ZNF230, ZNF230-DT, ZNF222, ENSG00000267022, ENSG00000267144, ZNF224, ZNF235, ZNF180, GEMIN7, ERCC1,
LOC124904731, CARD8, CARD8-AS1, CYTH2, LOC105372430, SPHK2, RPL18, PRRG2, NOSIP, RRAS, VRK3, ZNF473, JOSD2, PPP2R1A, LENG1, HSPBP1, ZNF865, ZNF805, ZNF547, TRAPPC2B, ENSG00000268133, ZNF606, ZNF606-AS1, ZNF544, ENSG00000283515
